MARK3 (microtubule affinity regulating kinase 3)
Homo sapiens, KEA3, Cheng.PPI library

Content: binding partners compiled by Cheng and colleagues

Interacting proteins (27):
- PNPLA2 (patatin like domain 2, triacylglycerol lipase)
- PMPCB (peptidase, mitochondrial processing subunit beta)
- NOL11 (nucleolar protein 11)
- KSR1 (kinase suppressor of ras 1)
- IKBKB (inhibitor of nuclear factor kappa B kinase subunit beta)
- VPS11 (VPS11 core subunit of CORVET and HOPS complexes)
- DYNLL1 (dynein light chain LC8-type 1)
- SAAL1 (serum amyloid A like 1)
- PKP2 (plakophilin 2)
- TTR (transthyretin)
- CHGB (chromogranin B)
- TCEA2 (transcription elongation factor A2)
- YWHAH (tyrosine 3-monooxygenase/tryptophan 5-monooxygenase activation protein eta)
- CDC25C (cell division cycle 25C)
- SFN (stratifin)
- CPSF4 (cleavage and polyadenylation specific factor 4)
- YWHAZ (tyrosine 3-monooxygenase/tryptophan 5-monooxygenase activation protein zeta)
- ATP6V0C (ATPase H+ transporting V0 subunit c)
- YWHAQ (tyrosine 3-monooxygenase/tryptophan 5-monooxygenase activation protein theta)
- FOS (Fos proto-oncogene, AP-1 transcription factor subunit)
- YWHAG (tyrosine 3-monooxygenase/tryptophan 5-monooxygenase activation protein gamma)
- RPS27A (ribosomal protein S27a)
- ANKRD7 (ankyrin repeat domain 7)
- ASB13 (ankyrin repeat and SOCS box containing 13)
- PRKCQ (protein kinase C theta)
- YWHAB (tyrosine 3-monooxygenase/tryptophan 5-monooxygenase activation protein beta)
- FANCF (FA complementation group F)
